# negative regulation of interleukin-10 production (GO:0032693)

Organism: Homo sapiens
Source: miEAA, GO Annotations mature

microRNAs (4):
- hsa-miR-194-5p
- hsa-miR-106a-5p
- hsa-miR-98-5p
- hsa-let-7c-5p
